Gene set: AVAGACESTAT
Species: Homo sapiens
Database: Harmonizome dataset DGIdb Drug Targets 2026
Link: https://dgidb.org/results?searchType=drug&searchTerms=AVAGACESTAT
Set type: drug
Association: protein-drug associations by data aggregation and curation
Measurement: association by data aggregation

Genes (7):
NCSTN, PSEN2, PSENEN, PSEN1, APH1B, APH1A, GLUL
